Organism: Drosophila melanogaster
Source: Gene Ontology annotations
Aspect: biological process
Evidence codes: IMP mutant phenotype

Genes annotated directly (2):
- mio (missing oocyte): involved in, IMP PMID:14973288
- gwl (greatwall): involved in, IMP PMID:17997611

Further genes annotated to more specific terms (4):
- Brca2 (BRCA2, DNA repair associated)
- pch2 (pachytene checkpoint 2)
- Hus1-like (Hus1-like)
- Rca1 (Regulator of cyclin A1)

GO term: regulation of meiotic nuclear division
Any process that modulates the frequency, rate or extent of meiotic nuclear division, the process in which the nucleus of a diploid cell divides twice forming four haploid cells, one or more of which usually function as gametes.
Identifier: GO:0040020
Parent terms: is a regulation of cell cycle process; is a regulation of meiotic cell cycle; is a regulation of nuclear division
Regulates: regulates meiotic nuclear division
Child terms with annotated genes: negative regulation of meiotic nuclear division (4)
